Organism: Homo sapiens
Source: DisGeNET, all sources
Class: Disease or Syndrome

Score below 0.1, mostly text-mined (39):
- BCL2 (BCL2 apoptosis regulator)
- BAX (BCL2 associated X, apoptosis regulator)
- BCR (BCR activator of RhoGEF and GTPase)
- CSF2 (colony stimulating factor 2)
- ACE (angiotensin I converting enzyme)
- IFNG (interferon gamma)
- IGF1 (insulin like growth factor 1)
- IL6ST (interleukin 6 cytokine family signal transducer)
- IL10 (interleukin 10)
- CXCL10 (C-X-C motif chemokine ligand 10)
- JAK3 (Janus kinase 3)
- LAMC2 (laminin subunit gamma 2)
- MIP (major intrinsic protein of lens fiber)
- GNE (glucosamine (UDP-N-acetyl)-2-epimerase/N-acetylmannosamine kinase)
- PTEN (phosphatase and tensin homolog)
- PTPRC (protein tyrosine phosphatase receptor type C)
- CCL5 (C-C motif chemokine ligand 5)
- CCL11 (C-C motif chemokine ligand 11)
- CCL18 (C-C motif chemokine ligand 18)
- SOX11 (SRY-box transcription factor 11)
- TP53 (tumor protein p53)
- TYMS (thymidylate synthetase)
- TCL1A (TCL1 family AKT coactivator A)
- PDLIM7 (PDZ and LIM domain 7)
- IL27RA (interleukin 27 receptor subunit alpha)
- TCL1B (TCL1 family AKT coactivator B)
- LRPPRC (leucine rich pentatricopeptide repeat containing)
- CXCL13 (C-X-C motif chemokine ligand 13)
- TXNIP (thioredoxin interacting protein)
- ACSBG1 (acyl-CoA synthetase bubblegum family member 1)
- ICOSLG (inducible T cell costimulator ligand)
- ICOS (inducible T cell costimulator)
- IL17D (interleukin 17D)
- MYDGF (myeloid derived growth factor)
- AICDA (activation induced cytidine deaminase)
- RAPH1 (Ras association (RalGDS/AF-6) and pleckstrin homology domains 1)
- IL27 (interleukin 27)
- GCSAM (germinal center associated signaling and motility)
- MIR21 (microRNA 21)

Disease: Lymphoid hyperplasia
UMLS: C0333997
